# isolated growth hormone deficiency type II

Organism: Rattus norvegicus
Source: Rat Genome Database disease ontology annotations
Evidence codes: ISO sequence orthology; ISS sequence or structural similarity

An isolated growth hormone deficiency characterized by autosomal dominant inheritance of low but detectable levels of GH1 resulting in variable degrees of dwarfism which are responsive to growth hormone therapy that has material basis in dominant negative mutations in the GH1 gene on chromosome 17q23.3.

Genes annotated directly (1):
- Gh1 (growth hormone 1): ISO from CTD; ISO from OMIM; ISO from ClinVar PMID:10372722; 1 more

Identifier: DOID:0060872
Synonyms: autosomal dominant isolated somatotropin deficiency; congenital IGHD type II; congenital isolated GH deficiency type II; congenital isolated growth hormone deficiency type II; IDIOPATHIC GROWTH HORMONE DEFICIENCY TYPE II; IGHD2
Parent terms: is a isolated growth hormone deficiency
